GO term: protein desuccinylation
Species: Xenopus tropicalis
Database: Gene Ontology annotations
Description: The removal of a succinyl group (CO-CH2-CH2-CO) from a residue in a peptide or protein.
Identifier: GO:0036048
Parent terms: is a protein deacylation
Child terms with annotated genes: peptidyl-lysine desuccinylation (1)
Aspect: biological process
Evidence codes: ISS sequence or structural similarity

Genes annotated directly (1):
- sirt5 (sirtuin 5): acts upstream of or within, ISS
